microRNA set: postsynaptic density assembly (GO:0097107)
Species: Mus musculus
Database: miEAA, GO Annotations indirect mature

microRNAs (62):
mmu-miR-23a-5p, mmu-miR-466f-3p, mmu-miR-7008-3p, mmu-miR-152-3p, mmu-miR-365-3p, mmu-miR-669m-5p, mmu-miR-499-5p, mmu-miR-9-5p, mmu-miR-466m-5p, mmu-miR-144-3p, mmu-miR-218-5p, mmu-miR-148a-3p, mmu-miR-466c-3p, mmu-miR-20a-5p, mmu-miR-344d-3p, mmu-miR-200c-3p, mmu-miR-495-3p, mmu-miR-17-5p, mmu-miR-21a-5p, mmu-miR-24-3p, mmu-miR-692, mmu-miR-5101, mmu-miR-344e-3p, mmu-miR-466q, mmu-miR-486a-5p,
mmu-miR-687, mmu-miR-466j, mmu-miR-466f-5p, mmu-miR-467f, mmu-miR-494-3p, mmu-miR-297a-5p, mmu-miR-669c-3p, mmu-miR-369-3p, mmu-miR-466l-3p, mmu-miR-301a-3p, mmu-miR-149-5p, mmu-miR-466h-5p, mmu-miR-374b-5p, mmu-miR-696, mmu-miR-6902-3p, mmu-miR-15a-5p, mmu-miR-1192, mmu-miR-30e-5p, mmu-miR-18a-5p, mmu-miR-335-3p, mmu-miR-216a-5p, mmu-miR-26a-5p, mmu-miR-7026-3p, mmu-miR-5098, mmu-miR-466b-3p,
mmu-miR-568, mmu-miR-19a-3p, mmu-miR-26b-5p, mmu-miR-214-3p, mmu-miR-669n, mmu-miR-217-5p, mmu-miR-592-5p, mmu-miR-19b-3p, mmu-miR-205-5p, mmu-miR-466p-3p, mmu-miR-410-3p, mmu-miR-3473a
